Organism: Mus musculus
Source: NCI-Nature Pathway Interaction Database, Enrichment Map gene sets
Note: members projected from human orthologs

Genes (26):
- Il12a (interleukin 12a)
- Il12b (interleukin 12b)
- Il17a (interleukin 17A)
- Stat4 (signal transducer and activator of transcription 4)
- Jak2 (Janus kinase 2)
- Il27 (interleukin 27)
- Il18 (interleukin 18)
- Stat3 (signal transducer and activator of transcription 3)
- Gata3 (GATA binding protein 3)
- Il2 (interleukin 2)
- Stat1 (signal transducer and activator of transcription 1)
- Ifng (interferon gamma)
- Il6 (interleukin 6)
- Il12rb1 (interleukin 12 receptor, beta 1)
- Ebi3 (Epstein-Barr virus induced gene 3)
- Tbx21 (T-box 21)
- Tgfb1 (transforming growth factor, beta 1)
- Stat5a (signal transducer and activator of transcription 5A)
- Tyk2 (tyrosine kinase 2)
- Il1b (interleukin 1 beta)
- Il12rb2 (interleukin 12 receptor, beta 2)
- Tnf (tumor necrosis factor)
- Stat2 (signal transducer and activator of transcription 2)
- Jak1 (Janus kinase 1)
- Il6st (interleukin 6 signal transducer)
- Il27ra (interleukin 27 receptor, alpha)

Pathway: IL27-mediated signaling events
